Disease: Cardiac Conduction Disease with or without Dilated Cardiomyopathy 2
Species: Homo sapiens
Database: Rat Genome Database disease ontology annotations
Description: An autosomal recessive disorder characterized by AV conduction defects, with sinus node dysfunction, ventricular tachycardia, atrial arrhythmia, and hypertrophic cardiomyopathy present in some individuals. Caused by homozygous or compound heterozygous mutation in the Popeye domain-containing protein-2 gene (POPDC2) on chromosome 3q13.
Identifier: DOID:9009394
Synonyms: CARDIAC CONDUCTION DISEASE WITH OR WITHOUT CARDIOMYOPATHY-2; CCCM2
Parent terms: is a Cardiac conduction disease with or without cardiomyoopathy
Evidence codes: IAGP association of genotype and phenotype

Genes annotated directly (1):
- POPDC2 (popeye domain cAMP effector 2): IAGP from OMIM
